# protein-N-terminal amino-acid acetyltransferase activity

Organism: Escherichia coli K-12
Source: Gene Ontology annotations
Aspect: molecular function
Evidence codes: IDA direct assay

Catalysis of the reaction: acetyl-CoA + an N-terminal L-alpha-aminoacyl-[protein] = CoA + H+ + N-terminal Nalpha-acetyl-L-alpha-aminoacyl-[protein].

Genes annotated directly (1):
- rimL (ribosomal-protein-L12-serine N-acetyltransferase): enables, IDA PMID:17445774

Further genes annotated to more specific terms (2):
rimI, rimJ

Identifier: GO:0004596
Synonyms: acetyl-CoA:peptide alpha-N-acetyltransferase activity; acetyl-CoA:peptide nalpha-acetyltransferase activity; nalpha-acetyltransferase activity; peptide alpha-N-acetyltransferase activity; protein N-terminal acetyltransferase activity
Parent terms: is a protein N-acetyltransferase activity
Child terms with annotated genes: protein-N-terminal-alanine acetyltransferase activity (3); protein N-terminal-serine acetyltransferase activity (2)
